Organism: Mus musculus
Source: miEAA, GO Annotations indirect mature

microRNAs (19):
mmu-let-7b-5p mmu-miR-1190 mmu-miR-1199-5p mmu-miR-136-5p mmu-miR-1912-3p mmu-miR-1958 mmu-miR-200b-3p mmu-miR-200c-3p mmu-miR-201-5p mmu-miR-3063-3p mmu-miR-3076-3p mmu-miR-320-3p mmu-miR-429-3p mmu-miR-466i-3p mmu-miR-500-3p mmu-miR-501-3p mmu-miR-5113 mmu-miR-686 mmu-miR-763

microRNA set: retinol metabolic process (GO:0042572)
